Organism: Homo sapiens
Source: Harmonizome dataset HMDB Metabolites of Enzymes
Set type: metabolite
Association: protein-metabolite associations by manual literature curation
Measurement: association by literature curation

Genes (34):
PNLIPRP1, PLB1, SLC27A1, APOC3, PNPLA4, CETP, LIPE, DGAT2, DGAT1, CD36, CPT2, LIPC, APOA4, APOB, LIPF, CES1, PNPLA3, CPT1B, MOGAT1, MOGAT3, LPL, P4HB, APOE, MOGAT2, MGLL,
CPT1A, PNLIP, LIPA, PNLIPRP2, MTTP, LIPG, APOA1, APOA5, CEL

Gene set: TG(18:1(11Z)/18:3(9Z,12Z,15Z)/20:1(11Z))
Link: http://www.hmdb.ca/metabolites/HMDB49557
